# Fanconi renotubular syndrome 3

Organism: Rattus norvegicus
Source: Rat Genome Database disease ontology annotations
Evidence codes: ISO sequence orthology

A Fanconi syndrome that is characterized by characterized by rickets, impaired growth, glucosuria, generalized aminoaciduria, phosphaturia, metabolic acidosis, and low molecular weight proteinuria and that has material basis in heterozygous mutation in the EHHADH gene on chromosome 3q27.

Genes annotated directly (1):
- Ehhadh (enoyl-CoA hydratase and 3-hydroxyacyl CoA dehydrogenase): ISO from OMIM; ISO from ClinVar PMID:25741868

Identifier: DOID:0080759
Synonyms: EHHADH-RELATED CONDITION; Fanconi syndrome 3; FRTS3
Parent terms: is a autosomal dominant disease; is a Fanconi syndrome
